SLC6A14 (Homo sapiens): relations recorded in MSigDB transcription factor motif sets

SLC6A14 has its expression controlled by EN1; FOXA1; FOXJ1; FOXO4; FOXQ1; GABPB1; JUN; LEF1; MAZ; MSX1; MTF1; MYOD1; NKX2-1; PTF1A; REPIN1; RXRB; SP3; STAT1; TCF3; TLX2.